decreased size of the tail bud
Xenopus tropicalis, Xenbase phenotype annotations

An abnormal reduction in the size of the tail bud.

Identifier: XPO:0128115
Synonyms: abnormally small tail bud

Genes whose perturbation gives this phenotype (3):
- tbx6 (T-box 6): morpholino injection PMID:17112317
- ahnak (AHNAK nucleoprotein): morpholino injection PMID:17112317
- pqbp1 (polyglutamine binding protein 1): morpholino injection PMID:25209246
